# Elevated urinary S-sulfocysteine level

Organism: Homo sapiens
Source: Human Phenotype Ontology gene annotations

Level of S-sulfocysteine high in urine above the upper limit of normal.

Genes with this phenotype in their diseases (1):
- MOCS1 (molybdenum cofactor synthesis 1): sulfite oxidase deficiency due to molybdenum cofactor deficiency type A (OMIM:252150)

Identifier: HP:0034744
Synonyms: S-sulfocysteine high in urine
Parent terms: is a Increased urinary non-proteinogenic amino acid level
